# Distal colitis

Organism: Homo sapiens
Source: DisGeNET, all sources
Class: Disease or Syndrome

Score below 0.1, mostly text-mined (6):
- FUT3 (fucosyltransferase 3 (Lewis blood group))
- GSTM1 (glutathione S-transferase mu 1)
- GSTP1 (glutathione S-transferase pi 1)
- GSTT1 (glutathione S-transferase theta 1)
- TNF (tumor necrosis factor)
- FOXP3 (forkhead box P3)

UMLS: C0860168
